mismatched DNA binding (GO:0030983)
Homo sapiens, miEAA, GO Annotations indirect mature

microRNAs (166):
hsa-miR-3179, hsa-miR-485-5p, hsa-miR-520h, hsa-let-7b-3p, hsa-miR-484, hsa-miR-377-3p, hsa-miR-891a-3p, hsa-miR-216b-3p, hsa-miR-93-5p, hsa-miR-1307-3p, hsa-miR-6755-3p, hsa-miR-193b-3p, hsa-miR-326, hsa-miR-3182, hsa-miR-324-5p, hsa-miR-493-5p, hsa-miR-29a-3p, hsa-miR-6890-3p, hsa-miR-6787-3p, hsa-miR-4478, hsa-miR-7849-3p, hsa-miR-4768-5p, hsa-miR-345-5p, hsa-miR-4693-5p, hsa-miR-6864-5p,
hsa-miR-150-5p, hsa-miR-1185-2-3p, hsa-miR-192-5p, hsa-miR-92b-3p, hsa-miR-4485-5p, hsa-miR-520a-3p, hsa-miR-1913, hsa-miR-548u, hsa-miR-632, hsa-miR-7161-5p, hsa-miR-6126, hsa-miR-1304-3p, hsa-miR-4775, hsa-miR-4635, hsa-miR-5694, hsa-miR-6835-3p, hsa-miR-4318, hsa-miR-23b-3p, hsa-miR-4638-5p, hsa-miR-142-5p, hsa-miR-383-5p, hsa-miR-6727-3p, hsa-miR-125a-5p, hsa-miR-4789-5p, hsa-miR-4743-3p,
hsa-miR-6722-5p, hsa-miR-3163, hsa-miR-1185-1-3p, hsa-miR-3120-5p, hsa-miR-23b-5p, hsa-miR-153-5p, hsa-miR-24-3p, hsa-miR-302e, hsa-miR-4659a-3p, hsa-miR-17-5p, hsa-miR-302c-3p, hsa-miR-33a-3p, hsa-miR-3686, hsa-miR-7515, hsa-miR-4666a-3p, hsa-miR-342-3p, hsa-let-7f-2-3p, hsa-miR-4693-3p, hsa-miR-3671, hsa-miR-6741-3p, hsa-miR-29b-3p, hsa-miR-302a-3p, hsa-miR-8087, hsa-miR-23a-5p, hsa-miR-498-5p,
hsa-miR-3646, hsa-miR-6872-3p, hsa-miR-590-3p, hsa-miR-6783-3p, hsa-miR-520d-3p, hsa-miR-519d-3p, hsa-miR-520b-3p, hsa-miR-15a-5p, hsa-miR-300, hsa-miR-877-3p, hsa-miR-98-3p, hsa-miR-4722-3p, hsa-miR-3929, hsa-miR-29c-3p, hsa-miR-20b-5p, hsa-miR-1250-3p, hsa-miR-6742-3p, hsa-miR-4742-3p, hsa-miR-196b-5p, hsa-miR-1234-3p, hsa-let-7f-1-3p, hsa-miR-7-5p, hsa-miR-372-3p, hsa-miR-4279, hsa-miR-145-5p,
hsa-miR-302d-3p, hsa-miR-409-3p, hsa-miR-615-3p, hsa-let-7a-3p, hsa-miR-26a-5p, hsa-miR-561-3p, hsa-miR-2276-3p, hsa-miR-302b-3p, hsa-miR-1343-3p, hsa-miR-4475, hsa-miR-155-5p, hsa-miR-18a-3p, hsa-miR-520g-3p, hsa-miR-4284, hsa-miR-1252-3p, hsa-miR-6888-3p, hsa-miR-7111-3p, hsa-miR-4735-5p, hsa-miR-1-3p, hsa-miR-383-3p, hsa-miR-106b-5p, hsa-miR-4288, hsa-miR-16-5p, hsa-miR-215-5p, hsa-miR-6791-3p,
hsa-miR-183-5p, hsa-miR-21-5p, hsa-miR-4427, hsa-miR-6809-3p, hsa-miR-1281, hsa-miR-324-3p, hsa-miR-520c-3p, hsa-miR-186-3p, hsa-miR-6884-5p, hsa-miR-6833-3p, hsa-miR-4712-3p, hsa-miR-6747-3p, hsa-miR-3159, hsa-miR-125b-5p, hsa-miR-1228-3p, hsa-miR-660-3p, hsa-miR-5187-3p, hsa-miR-548at-5p, hsa-miR-892a, hsa-miR-7107-5p, hsa-miR-4753-3p, hsa-miR-6852-5p, hsa-miR-1246, hsa-miR-7977, hsa-miR-5693,
hsa-miR-526b-3p, hsa-miR-939-3p, hsa-miR-4659b-3p, hsa-miR-106a-5p, hsa-miR-4680-3p, hsa-miR-1224-3p, hsa-miR-1976, hsa-miR-381-3p, hsa-miR-20a-5p, hsa-miR-4422, hsa-miR-1231, hsa-miR-5590-3p, hsa-miR-373-3p, hsa-miR-101-3p, hsa-miR-6829-3p, hsa-miR-520e-3p
